Relations of Homo sapiens PRR20D in curated interaction databases, through Pathway Commons

PRR20D interacts with ABI2 (IntAct/BioGRID) [PMID 32296183]; ANKHD1 (BioGRID) [PMID 32296183]; ARID3B (BioGRID) [PMID 33961781]; ARID5A (IntAct/BioGRID) [PMID 32296183]; ATF7IP (BioGRID) [PMID 28514442, 33961781]; ATXN1 (IntAct/BioGRID) [PMID 25416956, 32296183]; BANP (IntAct/BioGRID) [PMID 26871637, 32296183]; BCOR (BioGRID) [PMID 28514442]; BEND2 (IntAct/BioGRID) [PMID 32296183]; BHLHE40 (IntAct/BioGRID) [PMID 32296183]; BICRAL (IntAct/BioGRID) [PMID 32296183]; C10orf55 (IntAct/BioGRID) [PMID 32296183]; C1QBP (BioGRID) [PMID 28514442, 33961781]; C1orf94 (IntAct/BioGRID) [PMID 25416956, 32296183]; C3orf36 (IntAct/BioGRID) [PMID 32296183]; CABP2 (IntAct/BioGRID) [PMID 32296183]; CCNK (IntAct/BioGRID) [PMID 32296183]; CDC37 (IntAct/BioGRID) [PMID 32296183]; CELF4 (IntAct/BioGRID) [PMID 32296183]; CREB1 (BioGRID) [PMID 28514442]; DAB1 (BioGRID) [PMID 25416956]; DAZAP2 (IntAct/BioGRID) [PMID 25416956, 32296183]; DMRT3 (IntAct/BioGRID) [PMID 32296183]; DVL3 (IntAct/BioGRID) [PMID 32296183]; EIF4ENIF1 (IntAct/BioGRID) [PMID 32296183].
PRR20D interacts with ESRP1 (IntAct/BioGRID) [PMID 32296183]; FAM168A (IntAct/BioGRID) [PMID 25416956, 32296183]; FAM222B (IntAct/BioGRID) [PMID 32296183]; FAM9A (IntAct/BioGRID) [PMID 32296183]; FOXH1 (IntAct/BioGRID) [PMID 32296183]; FOXP3 (IntAct/BioGRID) [PMID 25416956, 25910212, 29892012, 32296183]; GATA2 (BioGRID) [PMID 25416956]; GLIS2 (IntAct/BioGRID) [PMID 32296183]; GTF2A1 (IntAct/BioGRID) [PMID 32296183]; GTF3C2 (BioGRID) [PMID 28514442, 33961781]; HIVEP1 (BioGRID) [PMID 32296183]; HLX (IntAct/BioGRID) [PMID 32296183]; HYPK (BioGRID) [PMID 32296183]; KRTAP19-1 (IntAct/BioGRID) [PMID 32296183]; KRTAP19-5 (IntAct/BioGRID) [PMID 32296183]; LASP1 (IntAct/BioGRID) [PMID 32296183]; LRIF1 (BioGRID) [PMID 28514442, 33961781]; MAGED1 (IntAct/BioGRID) [PMID 32296183]; MBNL3 (IntAct/BioGRID) [PMID 32296183]; NAA38 (BioGRID) [PMID 25416956]; NCK2 (IntAct/BioGRID) [PMID 25416956, 32296183]; NEDD9 (BioGRID) [PMID 25416956]; NFYC (IntAct/BioGRID) [PMID 28514442, 32296183, 33961781]; NOTCH3 (IntAct/BioGRID) [PMID 32296183]; NSUN2 (BioGRID) [PMID 28514442].
PRR20D interacts with NTAQ1 (IntAct/BioGRID) [PMID 32296183]; OXER1 (IntAct/BioGRID) [PMID 32296183]; PATZ1 (IntAct/BioGRID) [PMID 32296183]; PCGF6 (BioGRID) [PMID 33961781]; PHF1 (IntAct/BioGRID) [PMID 32296183]; PITX1 (IntAct/BioGRID) [PMID 24722188, 32296183]; POGZ (IntAct/BioGRID) [PMID 25416956, 32296183]; POU2F1 (IntAct/BioGRID) [PMID 28514442, 32296183, 33961781]; POU6F2 (IntAct/BioGRID) [PMID 32296183]; PRR20A (BioGRID) [PMID 32296183]; PRR20B (BioGRID) [PMID 32296183]; PRR20C (BioGRID) [PMID 32296183]; PRR20E (BioGRID) [PMID 32296183]; PRR34 (IntAct/BioGRID) [PMID 32296183]; PRR35 (IntAct/BioGRID) [PMID 32296183]; PTTG2 (IntAct/BioGRID) [PMID 32296183]; RBFOX1 (BioGRID) [PMID 24722188]; RBM10 (BioGRID) [PMID 26871637]; RBM23 (BioGRID) [PMID 32296183]; RBM42 (IntAct/BioGRID) [PMID 32296183]; RBPMS (IntAct/BioGRID) [PMID 25416956, 32296183]; RBPMS2 (IntAct/BioGRID) [PMID 32296183]; RHOXF2 (IntAct/BioGRID) [PMID 32296183]; RIPPLY1 (IntAct/BioGRID) [PMID 32296183]; RNF4 (IntAct/BioGRID) [PMID 32296183].
PRR20D interacts with ROR2 (IntAct/BioGRID) [PMID 25416956, 32296183]; SAMD11 (IntAct/BioGRID) [PMID 28514442, 32296183, 33961781]; SELENOV (BioGRID) [PMID 25416956]; SETD5 (BioGRID) [PMID 28514442, 33961781]; SH3RF1 (BioGRID) [PMID 32296183]; SIAH1 (IntAct/BioGRID) [PMID 25416956, 28514442, 32296183, 33961781]; SIAH2 (BioGRID) [PMID 28514442, 33961781]; SMAP1 (IntAct/BioGRID) [PMID 32296183]; SNRPB (IntAct/BioGRID) [PMID 32296183]; SNRPC (IntAct/BioGRID) [PMID 32296183]; SOX5 (BioGRID) [PMID 25416956]; SP4 (IntAct/BioGRID) [PMID 25416956, 32296183]; SRPK2 (IntAct/BioGRID) [PMID 32296183]; TBX3 (IntAct/BioGRID) [PMID 32296183]; TBX6 (IntAct/BioGRID) [PMID 32296183]; TCF7L2 (IntAct/BioGRID) [PMID 32296183]; TFG (IntAct/BioGRID) [PMID 32296183]; THAP1 (IntAct/BioGRID) [PMID 25416956, 32296183]; TIAL1 (IntAct/BioGRID) [PMID 32296183]; TLX3 (IntAct/BioGRID) [PMID 32296183]; TOLLIP (IntAct/BioGRID) [PMID 25416956, 32296183]; TPRX1 (IntAct/BioGRID) [PMID 32296183]; TRIM35 (IntAct/BioGRID) [PMID 32296183]; TRPM3 (BioGRID) [PMID 33961781]; VAC14 (IntAct/BioGRID) [PMID 25416956, 32296183].
PRR20D interacts with VENTX (IntAct/BioGRID) [PMID 32296183]; VEZF1 (IntAct/BioGRID) [PMID 32296183]; VPS37C (IntAct/BioGRID) [PMID 32296183]; YPEL3 (BioGRID) [PMID 32296183]; YY1AP1 (BioGRID) [PMID 28514442, 33961781]; ZBTB32 (IntAct/BioGRID) [PMID 32296183]; ZC3H10 (IntAct/BioGRID) [PMID 25416956, 32296183]; ZCCHC14 (IntAct/BioGRID) [PMID 32296183]; ZNF385C (IntAct/BioGRID) [PMID 32296183]; ZNF488 (BioGRID) [PMID 25416956]; ZNF593 (BioGRID) [PMID 28514442]; ZNF683 (IntAct/BioGRID) [PMID 32296183].